Set: Compartment syndrome
Species: Homo sapiens
Database: Enrichr library Rare Diseases GeneRIF ARCHS4 Predictions
Set type: genes associated with a disease
Resource: https://www.ncbi.nlm.nih.gov/gene/about-generif

Genes (200):
NCF2, SMCR8, HCLS1, PICALM, TRAF1, TNFRSF1A, TLR4, NOD2, PACSIN2, TICAM1, ELF4, MBD2, OGFR, PCNX1, NCKAP1L, PIK3R5, TLN1, TLR1, TNIP1, RASSF5, TYMP, AMPD3, ZDHHC5, IL17RA, MVP,
IL6R, WDTC1, NPL, N4BP1, TRAPPC10, PARP12, USP12, TMBIM1, IFNGR2, ARHGAP27, PILRA, ADGRE2, MYO9B, PLEKHO2, UNC93B1, KHNYN, TNFRSF14, GMIP, ANO6, NINJ1, EMILIN2, HELZ2, ARHGEF11, HLA-E, RNF149,
H6PD, ACSL1, BACH1, NIBAN1, SIRPA, FCGRT, AHNAK, ARHGEF2, NBEAL2, ANXA11, CAST, SIGLEC9, EHBP1L1, DDX60L, LAMP1, FURIN, MAP3K3, NUCB1, ADGRE5, LCP1, KLF13, PRKCD, PARP10, ARHGAP30, CYTH1,
PARP14, FMNL1, PTPRJ, TGFBR2, OSCAR, LAPTM5, CTSH, FOSL2, TAP1, LRP10, AP5B1, MGAT1, BCL6, TNFRSF1B, RXRA, IL4R, RELB, JAK1, SPSB1, ELL, SUSD6, STAT3, KIAA0040, GAK, THEMIS2,
SBNO2, NAMPT, MYH9, GNAI2, NFKB2, AKAP13, PARP4, CTSS, SUN2, RAPGEF1, ACTR3, MCL1, TRIP12, DNM2, DOCK2, RIPK1, PPP1R18, APOL6, OGFRL1, CYBB, IL13RA1, TLR8, NFKB1, IQGAP1, RNF19B,
TGFB1, TNFAIP2, SOD2, PFKFB3, WDR81, NLRC5, MOB3C, RNF213, TCIRG1, RPS6KA1, PIK3AP1, STX11, TRIM25, WIPF1, SSH2, TEP1, MAPKAPK2, IGF2R, CEBPB, RAB35, SQOR, BCL3, HLA-A, ADCY7, CCR1,
CD4, CTSZ, TBC1D2B, SMAP2, LYN, TMEM127, FLII, AQP9, ISY1-RAB43, TOM1, CMTR1, SAMD9, KDM2A, STK40, NADK, ZC3H12A, PSAP, ITGAX, GRN, ZNF710, IL10RA, HCK, AOAH, ADAR, CFLAR,
GBP2, ARAP1, SLC15A3, LILRB3, CTDSP1, DHX58, HLA-B, MAN2B1, LILRB2, ZNFX1, MX2, DTX3L, TRANK1, TGOLN2, STAT6, LITAF, CSF2RB, VASP, TLR2, ZSWIM8, CHST15, KDM7A, GNS, EHD1, ARHGAP31
